Organism: Drosophila melanogaster
Source: Gene Ontology annotations
Aspect: biological process
Evidence codes: IBA biological aspect of ancestor; IMP mutant phenotype; ISS sequence or structural similarity

Genes annotated directly (3):
- Alr (Augmenter of liver regeneration): involved in, IMP PMID:32936885
- CG7950 (uncharacterized protein): involved in, IMP PMID:32936885; ISS
- AIF (Apoptosis inducing factor): involved in, IMP PMID:32936885; ISS; IBA

GO term: protein import into the intermembrane space via the disulfide relay system
The import of small cysteine-containing proteins from the cytosol across the outer mitochondrial membrane via the TOM complex driven by oxidative folding.
Identifier: GO:0160203
Synonyms: MIA pathway; mitochondrial disulfide relay system; mitochondrial intermembrane space assembly pathway
Parent terms: is a protein import into mitochondrial intermembrane space
